GO term: mitochondrial protein import pathway
Species: Aspergillus nidulans FGSC A4
Database: Gene Ontology annotations
Description: The import of proteins from the cytosol to their final destination in the mitochondria.
Identifier: GO:7770058
Synonyms: mitochondrial protein import
Parent terms: is a mitochondrial transport
Child terms with annotated genes: protein import into mitochondrial matrix (18); protein insertion into mitochondrial inner membrane (8); protein import into mitochondrial intermembrane space (4); beta barrel protein insertion into mitochondrial outer membrane (1)
Aspect: biological process
Evidence codes: IEA electronic annotation

Genes annotated directly (2):
- ANIA_00559 (TOM complex receptor protein TOM20): involved in, IEA
- tom40 (TOM complex pore protein TOM40): involved in, IEA

Further genes annotated to more specific terms (25):
hsp60 pam16 ANIA_11041 tim44 ANIA_01105 ANIA_01892 ANIA_05588 pam17 ANIA_08059 tim50 mia40 ANIA_08793 pam18 ANIA_07360 ANIA_11136 ANIA_10453 tim21 tim10 ANIA_10828 tim13 grpE ANIA_09118 ANIA_04633 ANIA_06348 tom70
